Organism: Drosophila melanogaster
Source: Alliance of Genome Resources curated wild-type expression

Genes expressed here (1):
- Obp57e (Odorant-binding protein 57e): (adult stage, in situ reporter) PMID:20637846

Structure: metathoracic leg tarsal taste bristle 5b
Taste bristle of tarsal segment 5 of the metathoracic leg. It is located most distally on the dorsal tarsal segment 5. One is found on the medial side of the leg and one on the lateral side.
Identifier: FBbt:00048207
Parent terms: is a metathoracic leg tarsal taste bristle; part of tarsal segment 5
